Organism: Homo sapiens
Source: DSigDB
Evidence: Therapeutic Target Database

Inhibitor (6):
ADRA2C, ADRA1A, ADRA1B, ADRA1D, ADRA2A, ADRA2B

Compound: CHEMBL102763
